# ATTRV122I amyloidosis

Organism: Homo sapiens
Source: GenCC gene-disease validity submissions

Genes (1):
- TTR (transthyretin): supportive (autosomal dominant, Orphanet) PMID:11752443 PMID:25551524

Identifier: MONDO:0019441
